Organism: Rattus norvegicus
Source: Rat Genome Database Pathway Ontology annotations
Evidence codes: TAS traceable author statement

Genes annotated directly (2):
- Ghrl (ghrelin and obestatin prepropeptide): TAS PMID:15788704
- Ghsr (growth hormone secretagogue receptor): TAS PMID:15788704

Pathway: ghrelin system pathway
Ghrelin is an appetite-stimulating hormone secreted primarily from the stomach in response to fasting that can downregulate energy expenditure and lead to weight increase.
Identifier: PW:0000539
Parent terms: is a peptide and protein hormone signaling pathway; part of energy homeostasis pathway
